# POU6F2 (POU class 6 homeobox 2)

Organism: Homo sapiens
Source: ChEA3 tissue library, skin
Content: genes co-expressed with the factor in samples of this tissue

Co-expressed genes (300):
RP11-153M7.3, KIR3DX1, RP5-1000K24.2, LINC02898, LRRTM4, RP11-307A17.2, EYS, PTCHD1, MCF2L2, TOGARAM2, CDKL5, FAM74A4, MGAT4C, ADAMTSL3, ANKLE1, PPP5D1P, GLIPR1L2, ZNF382, SAG, ACBD7, OLA1P3, ZNF774, PGM5P2, ADH4, CFAP92,
XKR9, HTRA4, STRC, NIBAN3, SSTR2, CHRNA7, C4orf36, NCMAP, ZKSCAN3, C5AR2, OPHN1, LDHAL6CP, CDH8, CHST6, DGKB, TMC2, CA5A, PCDHA4, ZBTB8B, GALR1, HERC2P8, ZNF665, NPFFR1, SLCO1A2, UNC13C,
EFCAB3, IYD, ACSM2B, CCDC90B, CHRNB4, GSG1, ORC4, FRRS1L, CCDC198, PLEKHD1, FAM221A, L2HGDH, SV2C, KLHL33, HERC2P5, TCTN1, CTCFL, KCNE1, KIF6, CRYBB2P1, RP11-169L17.3, FAM228B, HAMP, FAM227A, HLA-L,
ZNF556, FCAR, CRX, OR51E2, ZNF713, C4BPB, HCAR1, MOBP, CACNG8, NLRP12, TCF23, ZNF8, RP11-402K9.1, RP11-586D19.1, RIMS2, RP11-646I6.3, BCL2L15, PRR19, TPH2, SLC14A2, KCNA7, CIBAR1P2, SGSM1, ZNF793, ST8SIA5,
ZNF385C, TFPI, RP11-455G16.1, SLC9A4, LA16C-431H6.6, CATSPERB, FBXO24, CFAP97D1, A1BG, ZNF785, MORN3, AP4S1, KLRD1, SCN1A, SLC35E3, KCNV1, MYT1L, EFHC1, RP11-286N22.8, CDC20B, REXO1L1P, AGBL4, F2RL3, CTRC, TMEM116,
CTD-2554C21.2, RGR, SLC11A1, C2orf81, CYSLTR1, MEFV, LRRC57, MSANTD1, ACSM2A, PDCD6IPP2, FUT2BP, CCDC122, CFAP69, C12orf76, ZNF829, TPTE2P2, PKD1L2, TSLIG3C, AP006285.1, AP006285.2, ADGRG2, POTEC, RP1-274L7.4, TRIM58, ASB3,
NR5A2, FFAR4, CTD-2521M24.4, ZNF557, CLEC4E, AGXT, BEND2, TMEM78, YWHAQP5, AC156455.2, C2orf92, RP11-44F14.1, SLC13A5, PARP15, RPS6KA5, SLC5A12, MAPT, PDE4C, AC073065.3, SH2D6, CFAP54, ZNF471, ASTN2, SCN3B, TRIM73,
STARD8, SPATA6L, KIAA1328, CDH7, GPR137C, LRRD1, GEMIN6, TDRD12, FAM161A, ABHD1, ZNF383, SLC27A5, KPNA5, SLC36A2, CYP3A43, WDR31, SFXN2, HYAL4, SULT1B1, TMEM182, EFCAB6, OTOA, ODF2L, LRRC74B, AC008132.13,
ATP9B, USHBP1, PTGES3L, PSPN, HTN1, DRAXIN, LY9, C8orf34, SPATA31C1, GABRG3, RPAP2, ZNF660, ZNF674, ANKRD62, NXNL2, ASB18, TCAF2, FAM186A, GNRHR2, SYT17, ARL17B, CATSPERG, MIPOL1, CCDC169, SPIB,
ASB4, CPAMD8, SLC28A2, NUGGC, MRPS17P1, LCLAT1, OPRD1, LILRA2, LGSN, TEX35, ZNF891, NEK5, FSIP2, CREG2, COL28A1, ATP1A4, ASGR1, ZNF844, WDPCP, SLC26A8, TECRL, MRO, ZNF620, RP3-449O17.1, DACT3,
GOLGA6L22, ADAM29, FAM47E, TMEM192, MTRFR, TMEM130, ZNF347, TMEM212, TMEM213, XRCC2, EFCAB5, KCNC2, TBC1D8B, ZFP14, SYT5, EPS15P1, POU5F1B, SYCP1, DZANK1, FRK, EFCAB12, LUZP2, ONECUT3, CCDC30, RP11-58E21.1,
INTU, FTO, TMPRSS12, OR7E94P, CYP3A5, ZSCAN30, MAS1, SLC1A6, FCRL2, EPPIN, PCDHA9, ZNF169, AP002962.1, SCN11A, CEACAM22P, RP1L1, ZDHHC15, AC110926.4, ZNF445, RP11-566K19.12, SPC25, ZBTB25, PSMG4, PDE6A, NME7
